# POU4F3 (POU class 4 homeobox 3)

Organism: Homo sapiens
Source: ChEA3 tissue library, liver
Content: genes co-expressed with the factor in samples of this tissue

Co-expressed genes (300):
SPINK2, RPL15P4, RPL6P29, IGLL1, AC010731.6, CRYGD, CTD-2287O16.1, AC254944.1, RP11-525E9.1, RP11-262D11.2, FGF16, MTND2P5, VPREB1, RP11-615I2.3, CNTRL, RP11-561N12.1, RP11-325O24.5, OR2L8, MRPS31P2, RP11-757O6.7, SETP11, LTV1P1, CD34, OR2L3, CTD-2576D5.2,
FLT3, RP11-34P1.2, NRIP1, RP11-655M14.4, BCL11A, HTR1F, RP11-113C12.8, RPS3AP43, KB-1517D11.2, PRSS57, OR2D2, RPL19P21, AC018865.5, ETV6, KCNQ5, USP17L7, RP11-489M13.1, BEND4, RBBP8P1, SNURFL, RFX7, ELAVL4, RP11-478B9.3, IFNL4, ARHGEF6,
CDCA7, HSF5, ELOCP30, ZNF521, HSPD1P10, GAPT, NPR3, SINHCAFP1, MTND5P15, NKAIN2, TESPA1, RP11-551G24.2, MYB, CALN1, MTRNR2L10, MTAPP2, RP11-777B9.1, AFF2, SETP12, RPL31, ATP8B4, CTC-432M15.3, RP11-62J1.3, CERKL, XKR3,
CASP2, HNRNPDP1, CYTL1, SNX6P1, AP000662.9, CRYGEP, ERG, OR2L9P, UCP1, ZNF680P1, IGLL3P, RP11-403D15.1, FANCD2P2, OR3B1P, H2AC10P, RP11-243J16.8, RPS11, RP11-468O2.1, EEF1E1-BLOC1S5, H1-1, NAP1L1P2, TGFBRAP1, SELL, LRRC70, VEZF1P1,
SMARCC1, RP11-343H5.4, CLEC20A, CTD-2576D5.3, CBFA2T3, STK32B, CCDC171, RPS3AP14, ZNF711, AC004893.10, RP11-1035H13.3, PHC1P1, RP3-476K8.4, OR1J4, ABCF2P2, MYOZ3, AC098817.5, PUDPP1, RPS15A, VN1R37P, RPL7P17, RABGAP1, CTD-2525I3.8, HNRNPA1, AC021021.1,
CRIP1P2, RPS3A, MTRNR2L11, KAT6B, RP11-53I6.1, NRROS, MND1, RPL12P15, OR7E21P, RP11-159H3.1, RAG2, MTRNR2L8, CBX5, SKA3, CPAP, RP11-142L4.3, CDK6, HNRNPH3P1, OR2L5, ZNF93, LMO2, ANGPT1, RPL37P6, RPL26P19, H2BP1,
TTLL10, RPS15AP17, SVOPL, RP11-266L9.3, OR2AK2, KLF7P1, IL12RB2, OR5K4, RPS14P8, RP11-244H3.4, STAP1, IGHV3-65, STAT5A, CKAP2, RP11-113D19.9, AC009238.6, VAV3, ZNF280C, AC022182.2, NDE1, OR3A4P, FAM180B, NCKAP1L, ANP32B, SMC2,
OR3A1, APEX1, TARBP1, GS1-115G20.2, TOP2B, TNFRSF13C, CLEC9A, NPM1P5, KRT8P29, CTD-2184D3.1, RPS25, HSPD1P14, YLPM1, MGA, ZNHIT6, AC108868.3, PDE7A, RP11-242C24.2, SEPTIN6, AC002310.17, KMT2A, CCDC136, AC092641.2, GIT2, INPP4B,
MECOM, KDM3B, OR7K1P, CBL, RPS7P7, CENPCP1, TRIM60P18, CDC42P2, RPS6, RP11-271K11.5, RPL14, VWDE, NOL4L, RPL13A, IFNL3, MARF1, PARP4P2, OR7E7P, HOXA6, ARL5C, CHEK1, AC016708.2, TP53, ELMO1, MACROH2A1,
MTND1P24, RP11-219G10.1, DOCK2, LY75, CEP97, KLF8P1, MED12, RP11-39H3.1, KLHL6, RP11-15J10.1, ZNF184, SPTLC2, CD200, RP11-403P14.1, DNMT3A, RP11-1396O13.1, GRIK5, RP11-140L24.4, RNPS1P1, BNIP3P24, RP11-325E14.2, PRMT1P1, LPCAT2, SMC3, RP11-215G15.4,
AC105402.2, NOP56P1, TASL, RP11-1415C14.4, HTATSF1, SIN3A, SLC12A6, RP11-146E23.2, RUNX1, SPIN4, CSNK2A2, USP51, ADAM22, MLLT3, DNMT3B, GNAI1, MSH2, PLD4, C1QTNF4, DHFRP1, ZNF257, NUP214, BCL7A, KIF15, NOL8,
RP11-74K11.1, ZNF492, FAM111A, EEF1G, MLLT10, EEF1B2, RPS23, CTC-235G5.2, TREML2, EAF2, CTD-2370N5.3, RPS4X, EGFEM1P, TFDP2, R3HDM1, ZNF98, RP11-540B6.3, WDHD1, LIN9, KIF24, RP11-436H11.1, SYNGAP1, TCERG1, SCML2, MTND4P14
